Organism: Candida albicans SC5314
Source: Gene Ontology annotations
Aspect: biological process
Evidence codes: IEA electronic annotation

Genes annotated directly (1):
- VIP1: acts upstream of or within, IEA

Further genes annotated to more specific terms (2):
- CAALFM_C600260WA (ubiquitin-conjugating protein)
- CDC24 (Rho family guanine nucleotide exchange factor)

GO term: regulation of bipolar cell growth
Any process that modulates the frequency, rate or extent of bipolar cell growth, polarized growth from both ends of a cell.
Identifier: GO:0051516
Parent terms: is a regulation of unidimensional cell growth
Regulates: regulates bipolar cell growth
Child terms with annotated genes: negative regulation of bipolar cell growth (1); positive regulation of bipolar cell growth (1)
